microRNA set: GO0005518 collagen binding
Species: Homo sapiens
Database: miEAA, miRWalk GO mature

microRNAs (84):
- hsa-let-7a-5p
- hsa-let-7b-5p
- hsa-let-7c-5p
- hsa-let-7d-5p
- hsa-miR-1-3p
- hsa-miR-100-5p
- hsa-miR-103a-3p
- hsa-miR-106b-5p
- hsa-miR-10a-5p
- hsa-miR-122-5p
- hsa-miR-124-3p
- hsa-miR-126-3p
- hsa-miR-126-5p
- hsa-miR-1301-3p
- hsa-miR-130a-3p
- hsa-miR-130b-3p
- hsa-miR-146a-5p
- hsa-miR-146b-3p
- hsa-miR-148b-3p
- hsa-miR-155-5p
- hsa-miR-15b-5p
- hsa-miR-16-5p
- hsa-miR-17-5p
- hsa-miR-181d-5p
- hsa-miR-182-5p
- hsa-miR-183-5p
- hsa-miR-186-5p
- hsa-miR-18a-5p
- hsa-miR-191-5p
- hsa-miR-192-5p
- hsa-miR-193b-3p
- hsa-miR-194-5p
- hsa-miR-199a-3p
- hsa-miR-199a-5p
- hsa-miR-19a-3p
- hsa-miR-19b-3p
- hsa-miR-200a-3p
- hsa-miR-200b-3p
- hsa-miR-200c-3p
- hsa-miR-204-5p
- hsa-miR-20a-5p
- hsa-miR-21-5p
- hsa-miR-215-5p
- hsa-miR-216a-5p
- hsa-miR-217-5p
- hsa-miR-224-5p
- hsa-miR-23a-3p
- hsa-miR-25-3p
- hsa-miR-26a-5p
- hsa-miR-26b-5p
- hsa-miR-29a-3p
- hsa-miR-29b-3p
- hsa-miR-29c-3p
- hsa-miR-301a-3p
- hsa-miR-30a-5p
- hsa-miR-320a-3p
- hsa-miR-324-5p
- hsa-mir-328
- hsa-miR-328-3p
- hsa-miR-330-3p
- hsa-miR-335-5p
- hsa-miR-338-3p
- hsa-miR-34a-5p
- hsa-miR-373-3p
- hsa-miR-375-3p
- hsa-miR-377-3p
- hsa-miR-423-5p
- hsa-miR-451a
- hsa-miR-454-3p
- hsa-miR-483-3p
- hsa-miR-484
- hsa-mir-520c
- hsa-miR-520c-3p
- hsa-miR-608
- hsa-miR-615-3p
- hsa-miR-7-5p
- hsa-miR-708-5p
- hsa-miR-744-5p
- hsa-miR-769-5p
- hsa-miR-874-3p
- hsa-miR-9-3p
- hsa-miR-92a-3p
- hsa-miR-93-5p
- hsa-miR-98-5p
